GO term: ribosome assembly
Species: Candida tropicalis MYA-3404
Database: Gene Ontology annotations
Description: The aggregation, arrangement and bonding together of the mature ribosome and of its subunits.
Identifier: GO:0042255
Parent terms: is a membraneless organelle assembly; part of ribosome biogenesis
Child terms with annotated genes: ribosomal small subunit assembly (1); cytosolic ribosome assembly (1)
Aspect: biological process
Evidence codes: IEA electronic annotation

Genes annotated directly (1):
- NIP7 (ribosome biosynthesis protein): acts upstream of or within, IEA

Further genes annotated to more specific terms (2):
CTRG_03113, WAL1
